Organism: Saccharomyces cerevisiae S288C
Source: Gene Ontology annotations
Aspect: molecular function
Evidence codes: IBA biological aspect of ancestor; IDA direct assay; IEA electronic annotation; IMP mutant phenotype; NAS non-traceable author statement

Genes annotated directly (4):
- GPI11: enables, IMP PMID:10793139
- GPI13: enables, IMP PMID:12441642; IEA; IBA
- LAS21: enables, IMP PMID:10329735; IMP PMID:15452134; IEA; IBA
- MCD4: enables, IMP PMID:16704983; IMP PMID:17311586; IDA PMID:35015055; IEA; 1 more

Complexes and other annotated entities (1):
- Glycosylphosphatidylinsitol ethanolamine-phosphate transferase III complex: enables, NAS PMID:16859984

GO term: mannose-ethanolamine phosphotransferase activity
Catalysis of the transfer of ethanolamine phosphate to a mannose residue in the GPI lipid precursor.
Identifier: GO:0051377
Synonyms: addition of ethanolamine phosphate to mannose of GPI precursor; EtN-P transferase activity
Parent terms: is a phosphotransferase activity, for other substituted phosphate groups
